Organism: Homo sapiens
Source: Enrichr library Rummagene signatures
Set type: gene sets mined from supplementary tables of open-access papers
Resource: https://rummagene.com/

Labelled up (1002):
TAF1B, LSMEM2, PGBD1, SLCO5A1, CDK2, EPHA10, MICAL1, SLC39A13, CD300C, RIMBP3, FHIP1B, RIC3, BDKRB1, RSU1, CD274, KLC2, PDE9A, UHRF1, BLCAP, CHCHD7, NDUFAF5, PRICKLE1, MGST2, SEMA6D, CA13,
ARHGAP6, PEMT, PCDHGA8, ZNF689, MYB, RTL5, RADX, NRCAM, DENND10P1, ARHGAP31, CALB2, ANKLE1, GPD1L, SLAMF8, METTL21A, RPP40, CCDC120, LRRC56, CCND3, NFU1, SIX4, CAPRIN2, CHFR, SCNM1, HSH2D,
ZBTB8A, SERPINA3, TFPI2, UPF3B, SLC30A4, LAMP3, DLGAP5, NAP1L2, SYCP2, HOXB5, CLGN, DNAH17, RFPL3, DGKZ, CLEC18C, RAP1GDS1, PDPK2P, DYNC1I1, STAMBPL1, C1QTNF1, APOC1, PCDHGB6, CACNA1C, SPDYE4, CINP,
NBL1, ZNF2, CMPK2, RFX5, USP45, SLC29A3, LRP8, CTAGE15, UGT2B4, CNTF, CXCL5, TCEAL9, DSE, FNTB, CDK12, RHOV, DMD, ATPAF1, ZNF668, USP15, ARSA, RNF4, LONRF2, OXCT1, POMK,
ANKRD2, ZNF670, PHOSPHO2, TREM1, DENND10, RASGRF1, CHKA, ULBP1, PFN4, UGT2B10, DDX12P, KHDC1L, XIAP, ELAC1, SLC9B2, PIP5K1C, ZNF551, CASP8AP2, PDCD1LG2, FNIP2, TBC1D16, LRCH3, ATRNL1, RARB, MPP7,
DPH5, SLC46A1, PNPLA8, NUTM2D, DALRD3, TBX6, MMP9, KLHL23, AHCYL2, JAM2, ATF2, TTPAL, PAK3, OR2A25, LGALS8, ACTR3, ANKRD44, PSMD1, TRMT2A, NRXN3, CDK11A, SLC38A7, TRIM50, UGT2B7, MAMDC2,
IRF5, ZNF268, KCTD11, SH3BP1, BEAN1, FUS, OAS1, SLC52A3, ABHD10, DDX11L8, PKLR, MMP3, RELN, ENY2, OAS2, DPP3, GTF2H2, MIA2, SPOCD1, CNTNAP3B, GNAL, HDX, FICD, CHRNE, PRAF2,
RBBP5, SLC10A5, CD302, PORCN, ALKBH2, C1QTNF12, FAM86B2, PANK1, STOX1, SNRPC, FDXACB1, TRIM34, CEP78, ZNF728, VASH2, TMEM25, EEF1D, FAAP20, CDC25B, DCXR, DOK5, CCDC85B, ZNF703, RFPL4A, TEF,
HNRNPH2, ART5, HOXC9, DDX11, SAXO6, IL34, ZNF575, CHAC2, IFT74, DLX3, STX3, ATG4A, MLF1, SBNO1, CPLANE2, GAREM1, UGT1A1, FZD3, CTAGE6, EIF1AX, FOXD4L5, SGK1, BANF1, TNFSF12-TNFSF13, STIMATE,
LHX2, PSRC1, MTFR1L, FOXD4L4, FAXC, HMGN3, GRAMD2A, ADAMTS14, TMEM135, PUS3, KIRREL3, NUDT7, TSLP, RMDN2, POC1B-GALNT4, ROPN1L, SLC27A4, CCDC107, MAX, BTBD16, ZNF732, FMR1, IQGAP2, MAP2, EML5,
WLS, CHI3L1, H2AB3, PDLIM5, OPLAH, SECTM1, TMOD1, NATD1, OPHN1, ASB12, POLD1, GJA4, NSUN5, PTK2B, MX1, GTF2H2C_2, FAM47E-STBD1, BCL2L11, ZNF726, CC2D2A, CNNM3, STAG3, RELA, CLDN16, SCOC,
NUTM2B, FASN, RAD54L2, PLEKHM3, HIP1, SLC30A7, FAM229A, HCCS, ZNF117, DKC1, RPGR, GAS2L1, ARPC4, AFMID, RIOX1, RNF182, NCOA3, USP49, SLC39A1, MUTYH, TMEM86A, CXCL12, GMEB1, APBB2, CLSPN,
URB2, BRD8, LSS, ADAM15, NUTM2G, BCL7A, UBAP1L, PDE5A, TMPRSS5, MFSD1, RAB27A, PLA2G3, ICAM2, ACD, SLC46A3, ZNF296, WDR62, PTX3, ATG4C, ASNS, FBLIM1, MYLK2, G6PC3, FYN, CELF4,
RHCG, GFAP, PCDHGB4, TUG1, RIMBP3C, FAT2, AP4E1, CORT, UCHL5, NLRP3, PLEKHO2, IKBKB, DDX54, SNCG, AK3, H2AB1, CHRDL2, ACOT1, SRPK2, TEAD3, ACSM4, POPDC1, NUTM2E, TNNI2, NIPA2,
SLC16A7, RRM2, FOXD4L3, MORN4, PIGF, NABP1, FTCD, ADCK1, HAUS2, AVIL, ZNF474, UGT8, MPP2, ADORA2A, LYNX1, VPS29, CTAGE1, TECPR1, EPHX4, PSMG4, EPB41L1, GAB3, PLEKHB1, SRSF2, EIF1AD,
BRD7, ATP13A2, ADAMTS9, SSPN, SLIT3, NXPE3, CD9, INO80B, DNM1L, DPYSL4, ZNF595, TRAPPC6A, SPEF2, PCGF6, RHD, NSUN5P2, LYG1, PHF20L1, ODF2, EIF2B3, CCDC13, CNOT9, SCX, ITGAM, H2AJ,
ARHGAP45, RNFT2, ARID4B, KY, PCYOX1L, OSCAR, SIAE, DPY19L2, SLC6A12, STX11, ALDH1A2, PCDHB15, RAB34, ZNF347, MYH15, CCDC150, DRD4, KCNK12, SHTN1, CNTNAP3, GSTM1, SSBP3, LRFN3, CHURC1-FNTB, CLPTM1,
MAL, PROZ, MAPKAP1, PLCG2, MT1X, MOB4, AP4S1, RNF208, MTHFSD, ARHGAP44, TSTD3P, PTRH1, CCDC81, GLYCTK, GHDC, PCDHGA5, WDSUB1, CRY1, MKRN2OS, FZD8, NASP, PSMA3, PDHA1, NDFIP2, KLF16,
CLDN1, NUTM2F, ACTR3B, ASB13, HOXA11, DRP2, PKD2L2, PCDHGA6, FAM47E, STRN4, SLC38A3, ADAP1, FBLL1, LCN12, GLIS1, EPB41, CALML4, HYOU1, ZNF284, RFPL4AL1, PRAP1, NME7, ADAMTSL5, SLC14A1, ZFAND2B,
THOC5, PAX2, RALGPS1, RABL2B, ACTRT3, SEPHS1, NSFL1C, B3GNT8, MAML3, ZFYVE27, HACD1, FAM3A, KHDC1, DPY19L2P2, ZFPM2, TIPE3, UEVLD, ACOT2, TMEM61, DHPS, UGT2B17, FUT2, PRMT6, ZNF710, SOD2,
POU2F1, ARHGAP4, SRMS, ETF1, DDIAS, KNL1, S100A4, DPY19L2P1, MPP1, PCSK6, AKAP3, ISM2, ZNF597, PDHB, SLC10A3, CDK11B, ALDH1L1, PCSK9, TRIM33, TMED8, DUSP2, GYS1, MPZL3, PAK4, TCEAL5,
GK5, POLR3H, CLDN10, FA2H, MICAL2, MOK, CSF2, GRIN2C, RMND5B, HIGD1A, TNFRSF11A, ZNF160, MX2, NIF3L1, FOXC2, APOE, SLCO3A1, DAPK2, FCGR2A, ATG7, NUTM2A, DNAJA4, MMP23B, RBPMS2, TMEM121B,
PSMC4, STON2, MORC4, AGO2, IFFO1, SLC23A3, SLX4, IKBKE, AFAP1L2, POC1A, TEAD2, CPNE1, ISL1, TP73, ADGRA2, TMEM150C, P2RY2, HDAC8, ANKRD9, SLC25A24, MINPP1, ANKRD26, HOXD4, TRAF1, CABYR,
MGAT2, ZNF558, ENG, DNAH14, LZTFL1, FKRP, CASP9, PNLDC1, SLC16A5, PNMA3, RGS19, GJC1, ARMC10, SRCIN1, NCKAP5, GNG4, PARD3B, CFHR2, FBXL16, SMURF1, ANKRD7, MNAT1, PVR, GGN, RNLS,
IRX2, GPRC5D, MED4, CCDC3, MAMLD1, TBC1D15, GPR34, BMP7, NUBPL, CDC25A, HOXB13, NPAS1, SEMA3A, LYPD6, UGT2B28, FRZB, GAL, SP6, IFT88, ULBP2, RHEBL1, UBQLNL, PHF7, GBX2, MSS51,
LOXL3, SHH, PPP5C, SLC47A1, TSPAN15, ASTN2, USP20, TNFSF12, SLC38A9, CKAP5, ALKAL2, LRFN1, HPCAL4, ZNF746, AGO3, TMEM151A, USP6NL, EPHA4, ALG13, EEF2KMT, ZNF385A, LTBP2, RASL10A, PTGER1, IL18BP,
CFAP263, FKTN, LEF1, MAEA, MPHOSPH6, ZNF665, WIPI2, UGDH, FGF18, PDPK1, PML, TPM4, PTCD1, ELAVL2, CARD6, CYP27B1, PRSS8, KIF15, EVA1C, SAA4, PCDHGB1, AP5M1, SMARCA1, ZBTB49, ANKS3,
HABP2, SRPX, CSNK1G3, ERN1, FCRLB, XAF1, ZFAT, MYNN, DDIT4L, HYPK, GRHL1, MATN1, FAM86B1, GTF2H2C, CLEC18B, CLTRN, NHERF2, RHCE, IL1RN, PCDHGB2, CDIN1, SCNN1B, MAB21L1, ULBP3, PLAT,
NEK1, CD99L2, LYNX1-SLURP2, CORO6, PGBD2, TFAM, PCSK1N, NECTIN3, NBEAL2, ARC, GSTM3, LRRN2, ZNF490, BORCS8, MAPK9, NEFM, CTAGE9, CNNM1, ANKRD34A, LYRM9, CTAGE4, BHLHA15, IFIT3, UGT1A4, PCDHGB7,
CIART, PRXL2B, ZNF90, SPATA25, ST8SIA1, HCFC2, FOXD4L6, IFT20, MARK2, ACAD9, LRGUK, SAA1, GPHN, ADGRF3, FANCE, CDYL2, PSME3, TYMP, CABP4, ANKRD54, TTC39B, TMEM200C, GRK5, MACROH2A1, MICOS10-NBL1,
GAS1, APLP1, FOS, BICDL1, RANBP17, EDRF1, DNAJC28, RALGAPA1, ZNF865, GCSH, DIO1, CHEK2, TLE5, ATP2A3, SARM1, CXCL6, PAPPA, STARD13, RFPL1, NOXA1, UPK3B, SERPINA6, BMF, FBXO2, CACNB2,
CSGALNACT1, CCNO, TFDP2, PET100, ZNF704, RABL2A, ZCCHC18, THEM4, UGT1A3, SOWAHD, SPDYA, HYCC1, HNRNPLL, RIMBP3B, ENKUR, RHBDL3, DNA2, YAF2, TIMP4, LDLR, SAA2, GJD3, RRS1, ENTPD2, MT2A,
DOK3, NDST3, AKIRIN1, AP5S1, ZNF839, BMAL1, BANK1, OAZ3, USP39, UGT1A5, MANEAL, MRPL52, ARID4A, PCCB, RGP1, JDP2, IMMP1L, BMP6, KLHL4, ZNF718, CAMK2N2, BTBD9, GSTM5, TM6SF2, APIP,
LRRC69, CFHR1, SLC4A3, EFCAB6, UGT2B15, DHRS1, IKZF5, BTBD19, TMEM218, KLB, KCNJ2, MINK1, SPRTN, GNG3, CHIC2, CCNE1, SLC25A33, SNPH, MYO9B, CRYAA, PEX11G, TK2, TRA2B, ZNF557, PRSS57,
NRP1, GIPC1, AMD1, PDLIM4, HIF1A, RGCC, BBS5, WDR4, MYCBP, BRICD5, WDR1, ACTA1, MPRIP, SHROOM2, BTC, CHST4, NKIRAS2, COP1, FUT2BP, LIN7B, FAM151B, H2AB2, SLC25A53, GNA11, ZNF623,
SH2D2A, NPY1R, UPK3BL1, SUPT3H, PLIN3, RFPL2, ZNF716, LAT2, FOXD4, LYSMD2, SGO2, INSL5, UGT2B11, S100A3, CNTNAP3C, ZCCHC12, ZNF221, AP1B1, ASRGL1, SCN3A, RMC1, CPEB2, ANKZF1, FOXD4L1, SAMHD1,
SLC47A2, SLC2A8, KCNJ15, PITPNM1, ANTKMT, PCDHB5, KCNAB3, ZNF880, ZNF169, TSPAN11, GAS2, PASK, CTAGE8, FANCB, PELI2, TSGA10, DNASE1L1, MED31, NT5E, BNIPL, ADGRG1, CES4A, CEP152, MAP3K9, DICER1,
CCDC17, KCNE5, PIP4P1, TCAP, OCLN, NFYC, RGS4, GSTT2B, GJC2, WFIKKN1, CFAP45, GSTT2, ZNF398, MSANTD3, SMARCB1, ACOT11, BORCS6, ASIC1, ZNF708, MROH8, MPPED2, FAM110B, CNIH2, SERPINB8, ABI3BP,
YY2, SLC2A5, KLC4, TNNI1, GALNT4, CCL27, RCHY1, RBFOX1, DLG1, TBXAS1, PEX19, SMARCC2, FGGY, DHFR2, ACBD4, RCAN3, PEF1, NKD2, EIF1AY, DHFR, PWWP2B, PCDHB7, ROBO1, MICOS10, MIB2,
CLEC18A, CD101, MZB1, BIRC8, ZNF484, EGR3, CNR1, NRTN, NOX1, PHLPP2, CDH26, GLRB, NCALD, PCBP4, GDA, DUSP6, TMEM59L, MAPK7, DDX3Y, NLRC3, ANO7, KCNIP2, ITGA4, PALM, DRC3,
PATL2, TTLL7

Gene set: PMC6839454-kca-3-kca190051-s005.xlsx-Sheet1-48 Hr Up
Study: PMC6839454
